Organism: Rattus norvegicus
Source: Gene Ontology annotations
Aspect: biological process
Evidence codes: IBA biological aspect of ancestor; IDA direct assay; IEA electronic annotation; IEP expression pattern; IMP mutant phenotype; ISO sequence orthology; ISS sequence or structural similarity

Genes annotated directly (14):
- Mt3 (metallothionein 3): involved in, ISS; IEA; ISO
- Slc30a1 (solute carrier family 30 member 1): acts upstream of or within, IDA PMID:7882967 | involved in, IMP PMID:16741752; IDA PMID:7882967; IEA; ISO
- Slc30a2 (solute carrier family 30 member 2): involved in, IDA PMID:8617223
- Slc30a4 (solute carrier family 30 member 4): involved in, IEP PMID:12388418
- Slc30a5 (solute carrier family 30 member 5): acts upstream of or within, ISO | involved in, IEA; ISO
- Slc30a6 (solute carrier family 30 member 6): acts upstream of or within, ISO | involved in, IBA
- Slc30a7 (solute carrier family 30 member 7): acts upstream of or within, ISO | involved in, IEA
- Slc30a8 (solute carrier family 30 member 8): involved in, IEA; ISO
- Slc30a9 (solute carrier family 30 member 9): involved in, IEA; IBA; ISO
- Slc39a13 (solute carrier family 39 member 13): involved in, ISS; ISO
- Slc39a5 (solute carrier family 39 member 5): involved in, IEA; ISO
- Slc39a8 (solute carrier family 39 member 8): involved in, ISS; IEA; ISO
- Slc39a9 (solute carrier family 39, member 9): involved in, IEA
- Trpm7 (transient receptor potential cation channel, subfamily M, member 7): involved in, ISS; ISO

Genes annotated directly: acts upstream of or within, ISO (5):
Slc39a14, Slc39a4, Slc39a3, Slc39a2, Slc39a1

Further genes annotated to more specific terms (17):
- Ap3b1 (adaptor related protein complex 3 subunit beta 1)
- Ap3b2 (adaptor related protein complex 3 subunit beta 2)
- Ap3d1 (adaptor related protein complex 3 subunit delta 1)
- Slc11a1 (solute carrier family 11 member 1)
- Slc11a2 (solute carrier family 11 member 2)
- Slc1a1 (solute carrier family 1 member 1)
- Slc30a10 (solute carrier family 30, member 10)
- Slc30a3 (solute carrier family 30 member 3)
- Slc39a10 (solute carrier family 39 member 10)
- Slc39a11 (solute carrier family 39, member 11)
- Slc39a12 (solute carrier family 39 member 12)
- Slc39a4l
- Slc39a6 (solute carrier family 39 member 6)
- Slc39a7 (solute carrier family 39 member 7)
- Tmem163 (transmembrane protein 163)
- Trpm2 (transient receptor potential cation channel, subfamily M, member 2)
- Trpm3 (transient receptor potential cation channel, subfamily M, member 3)

GO term: zinc ion transport
The directed movement of zinc (Zn II) ions into, out of or within a cell, or between cells, by means of some agent such as a transporter or pore.
Identifier: GO:0006829
Synonyms: zinc II ion transport; zinc transport
Parent terms: is a transition metal ion transport
Child terms with annotated genes: zinc ion transmembrane transport (35)
